Organism: Bos taurus
Source: Gene Ontology annotations
Aspect: biological process
Evidence codes: IBA biological aspect of ancestor

Genes annotated directly (2):
- TIMELESS (timeless circadian regulator): involved in, IBA
- TIPIN (TIMELESS interacting protein): involved in, IBA

GO term: replication fork arrest
Any process that stops, prevents, or reduces the frequency, rate or extent of DNA replication by impeding the progress of the DNA replication fork. Replication fork arrest is one of the 'quality control' processes ensuring that DNA-dependent DNA replication occurs correctly. DNA replication fork arrest during DNA-dependent DNA replication is not known to occur outside of cases where a replication error needs to be prevented or corrected.
Identifier: GO:0043111
Synonyms: negative regulation of DNA replication at replication fork barrier; replication fork blocking; replication fork stalling
Parent terms: is a DNA-templated DNA replication maintenance of fidelity; is a negative regulation of DNA-templated DNA replication
